GO term: negative regulation of chemokine (C-C motif) ligand 5 production
Species: Rattus norvegicus
Database: Gene Ontology annotations
Description: Any process that stops, prevents, or reduces the frequency, rate, or extent of production of chemokine (C-C motif) ligand 5.
Identifier: GO:0071650
Synonyms: negative regulation of CCL5 production; negative regulation of RANTES production; negative regulation of Regulated upon Activation, Normal T-cell Expressed, and Secreted production
Parent terms: is a negative regulation of chemokine production; is a regulation of chemokine (C-C motif) ligand 5 production
Regulates: negatively regulates chemokine (C-C motif) ligand 5 production
Aspect: biological process
Evidence codes: IEA electronic annotation; ISO sequence orthology

Genes annotated directly (1):
- Mul1 (mitochondrial E3 ubiquitin protein ligase 1): involved in, IEA; ISO

Genes annotated directly: involved in, ISO (4):
- Arg2 (arginase 2)
- Oas3 (2'-5'-oligoadenylate synthetase 3)
- Ticam2 (TIR domain containing adaptor molecule 2)
- Sirpa (signal-regulatory protein alpha)
